TMEM263 (Homo sapiens): relations recorded in MSigDB transcription factor motif sets

TMEM263 has its expression controlled by ATF1; ATF6; E4F1; MAFG; NFE2L1; NR1H4; SP1.